# Baz1a

Organism: Mus musculus
Source: miEAA, TransmiR Transcription factors precursor

microRNAs (1):
- mmu-mir-101c
